GO term: positive regulation of mitotic spindle elongation
Species: Canis lupus familiaris
Database: Gene Ontology annotations
Description: Any process that activates or increases the frequency, rate or extent of mitotic spindle elongation.
Identifier: GO:1902846
Synonyms: positive regulation of spindle elongation during mitosis; up regulation of mitotic spindle elongation; up regulation of spindle elongation during mitosis; up-regulation of mitotic spindle elongation; up-regulation of spindle elongation during mitosis; upregulation of mitotic spindle elongation
Parent terms: is a regulation of mitotic spindle elongation; is a positive regulation of mitotic sister chromatid segregation
Regulates: positively regulates mitotic spindle elongation
Aspect: biological process
Evidence codes: IEA electronic annotation

Genes annotated directly (1):
- NUMA1 (nuclear mitotic apparatus protein 1): involved in, IEA
